Mephitis mephitis: curated Gene Ontology annotations
Source: UniProt-GOA
Evidence codes: ISS sequence or structural similarity

mitochondrial inner membrane (cellular component, GO:0005743)
- MT-ND4L (NADH-ubiquinone oxidoreductase chain 4L): located in, ISS

respiratory chain complex I (cellular component, GO:0045271)
- MT-ND4L: part of, ISS

NADH dehydrogenase (ubiquinone) activity (molecular function, GO:0008137)
- MT-ND4L: enables, ISS
